Organism: Candida tropicalis MYA-3404
Source: Gene Ontology annotations
Aspect: molecular function
Evidence codes: IEA electronic annotation

Genes annotated directly (1):
- GPT1 (Gpt1p): enables, IEA

GO term: gamma-aminobutyric acid transmembrane transporter activity
Enables the transfer of gamma-aminobutyric acid from one side of a membrane to the other. Gamma-aminobutyric acid is 4-aminobutyrate (GABA).
Identifier: GO:0015185
Synonyms: 4-aminobutanoate transporter activity; 4-aminobutyrate transporter activity; GABA transporter activity
Parent terms: is a amino acid transmembrane transporter activity; is a carboxylic acid transmembrane transporter activity
